Arrhythmia_SuperPanel
Homo sapiens, PanelApp Australia gene panels (green: diagnostic grade; amber: borderline; red: low evidence)

Parent terms: is a Cardiovascular disorders

Genes on the panel (81):
- ABCC9 (ATP binding cassette subfamily C member 9): red, (monoallelic; Brugada syndrome, MONDO:0015263)
- AKAP9 (A-kinase anchoring protein 9): red, (unknown; long QT syndrome) PMID:31983240
- ALG10B (ALG10 alpha-1,2-glucosyltransferase B): red, (monoallelic; long QT syndrome MONDO:0002442) PMID:37071726
- ANK2 (ankyrin 2): red, (monoallelic; Long QT syndrome 4, MIM#	600919) PMID:31983240; (monoallelic; Catecholaminergic polymorphic ventricular tachycardia, MONDO:0017990); (monoallelic; Brugada syndrome, MONDO:0015263)
- CACNA1C (calcium voltage-gated channel subunit alpha1 C): green, (monoallelic; Long QT syndrome 8, MIM#	618447; Timothy syndrome, MIM#	601005) PMID:31983240 | red, (monoallelic; Short QT syndrome); (unknown) PMID:29959160
- CACNA2D1 (calcium voltage-gated channel auxiliary subunit alpha2delta 1): red, (monoallelic; Short QT syndrome); (unknown; Brugada syndrome 1, MONDO:0011001) PMID:29959160
- CACNB2 (calcium voltage-gated channel auxiliary subunit beta 2): red, (unknown) PMID:29959160; (monoallelic; Short QT syndrome 1)
- CALM1 (calmodulin 1): green, (monoallelic; Long QT syndrome 14, MIM#	616247); (monoallelic; Long QT syndrome 14	616247; Ventricular tachycardia, catecholaminergic polymorphic, 4	614916) PMID:31170290
- CALM2 (calmodulin 2): green, (monoallelic; Long QT syndrome 15	616249; sudden unexplained death) PMID:31170290; (monoallelic; Long QT syndrome 15, MIM#	616249)
- CALM3 (calmodulin 3): green, (monoallelic; Long QT syndrome 16, MIM#	618782) PMID:25460178 PMID:31454269 | amber, (monoallelic; Ventricular tachycardia, catecholaminergic polymorphic 6, MIM#	618782) PMID:27516456 PMID:31170290
- CASQ2 (calsequestrin 2): green, (both monoallelic and biallelic; Ventricular tachycardia, catecholaminergic polymorphic, 2, MIM#	611938) PMID:16908766 PMID:11704930
- CAV3 (caveolin 3): amber, (monoallelic; Long QT syndrome 9, MIM# 611818) PMID:31983240 PMID:17060380
- CDH2 (cadherin 2): amber, (monoallelic; Arrhythmogenic right ventricular dysplasia, familial, 14, OMIM#618920)
- CLCA2 (chloride channel accessory 2): amber, (monoallelic; heart conduction disease MONDO:0000992) PMID:31326550
- CORIN (corin, serine peptidase): red, (biallelic; ?Cardiomyopathy, familial hypertrophic, 30, atrial (MIM:620734)) PMID:37913506 PMID:15637153
- CTNNA3 (catenin alpha 3): amber, (monoallelic; Arrhythmogenic right ventricular cardiomyopathy; Arrhythmogenic right ventricular dysplasia, familial, 13	MIM#615616) PMID:23136403 PMID:21254927
- DES (desmin): green, (monoallelic; heart conduction disease MONDO:0000992) PMID:39252922 PMID:16376610; (monoallelic; Arrhythmogenic right ventricular cardiomyopathy, MONDO:0016587)
- DSC2 (desmocollin 2): green, (both monoallelic and biallelic (but biallelic mutations cause a more severe disease form); Arrhythmogenic right ventricular dysplasia 11, MIM# 610476; Arrhythmogenic right ventricular dysplasia 11 with mild palmoplantar keratoderma and woolly hair, MI) PMID:17963498 PMID:21062920
- DSG2 (desmoglein 2): green, (both monoallelic and biallelic; Arrhythmogenic right ventricular dysplasia 10, MIM# 610193) PMID:33831308 PMID:39253717
- DSP (desmoplakin): green, (both monoallelic and biallelic; Arrhythmogenic right ventricular dysplasia 8, MIM# 607450; Carvajal syndrome) PMID:15941723 PMID:25765472
- EMD (emerin): green, (x-linked; heart conduction disease MONDO:0000992) PMID:32755394 PMID:31802929
- FGF12 (fibroblast growth factor 12): red, (monoallelic; Brugada syndrome MONDO:0015263)
- FLNC (filamin C): green, (monoallelic; Arrhythmogenic right ventricular cardiomyopathy) PMID:31924696 PMID:31627847
- GJA5 (gap junction protein alpha 5): amber, (monoallelic; Atrial fibrillation, familial, 11, OMIM# 614049) PMID:16790700 PMID:20818502; (monoallelic; heart conduction disease MONDO:0000992) PMID:9501069 PMID:10086977
- GJC1 (gap junction protein gamma 1): amber, (monoallelic; atrioventricular block MONDO:0000465, GJC1-related) PMID:28705318 PMID:36979038
- GLA (galactosidase alpha): green, (x-linked; Fabry disease	MONDO:0010526) PMID:34067605 PMID:34266644
- GNB2 (G protein subunit beta 2): red, (monoallelic; Sick sinus syndrome 4, MIM# 619464) PMID:28219978
- GPD1L (glycerol-3-phosphate dehydrogenase 1 like): red, (monoallelic; Brugada syndrome 2, MIM# 611777) PMID:17967977 PMID:19666841
- HCN4 (hyperpolarization activated cyclic nucleotide gated potassium channel 4): green, (monoallelic; Sick sinus syndrome MONDO:0001823) PMID:21220308 PMID:15123648 | red, (monoallelic; Brugada syndrome, MONDO:0015263)
- JUP (junction plakoglobin): green, (biallelic; Arrhythmogenic right ventricular dysplasia 12 MIM# 611528; Naxos disease MIM# 601214) PMID:16722579 PMID:17924338
- KBTBD13 (kelch repeat and BTB domain containing 13): amber, (monoallelic; Intrinsic cardiomyopathy MONDO:0000591) PMID:36335629
- KCNA5 (potassium voltage-gated channel subfamily A member 5): amber, (monoallelic; Atrial fibrillation, familial, 7, MIM# 612240) PMID:16772329 PMID:19343045
- KCND3 (potassium voltage-gated channel subfamily D member 3): red, (unknown; Brugada syndrome) PMID:29959160
- KCNE1 (potassium voltage-gated channel subfamily E regulatory subunit 1): amber, (both monoallelic and biallelic; Jervell and Lange-Nielsen syndrome 2, MIM# 612347; Long QT syndrome 5, MIM# 613695) PMID:31983240
- KCNE2 (potassium voltage-gated channel subfamily E regulatory subunit 2): red, (monoallelic; Long QT syndrome) PMID:31983240 PMID:28794082
- KCNE3 (potassium voltage-gated channel subfamily E regulatory subunit 3): red, (unknown; Brugada syndrome, MONDO:0015263) PMID:29959160
- KCNE5 (potassium voltage-gated channel subfamily E regulatory subunit 5): red, (x-linked; Brugada syndrome, MONDO:0015263); (x-linked; Atrial fibrillation) PMID:18313602 PMID:16054468
- KCNH2 (potassium voltage-gated channel subfamily H member 2): green, (monoallelic; long QT syndrome) PMID:31983240; (monoallelic; Short QT syndrome) PMID:34557911 | red, (monoallelic; Brugada syndrome, MONDO:0015263)
- KCNJ2 (potassium inwardly rectifying channel subfamily J member 2): green, (monoallelic; Short QT syndrome) PMID:34557911; (monoallelic; long QT syndrome; Andersen-Tawil syndrome) PMID:31983240 | red, (monoallelic; catecholaminergic polymorphic ventricular tachycardia MONDO:0017990)
- KCNJ5 (potassium inwardly rectifying channel subfamily J member 5): red, (monoallelic; Long QT syndrome 13, MIM#	613485) PMID:31983240
- KCNJ8 (potassium inwardly rectifying channel subfamily J member 8): red, (unknown; Brugada syndrome 1, MONDO:0011001) PMID:29959160
- KCNQ1 (potassium voltage-gated channel subfamily Q member 1): green, (monoallelic; Short QT syndrome 1; bradycardia) PMID:34557911; (both monoallelic and biallelic (but biallelic mutations cause a more severe disease form); Atrial fibrillation, familial, 3 607554; Jervell and Lange-Nielsen syndrome 220400) PMID:20301308
- LAMP2 (lysosome associated membrane protein 2): green, (x-linked; Danon disease MONDO:0010281) PMID:25228319 PMID:30857840
- LEMD2 (LEM domain nuclear envelope protein 2): amber, (biallelic; arrhythmogenic right ventricular cardiomyopathy, MONDO:0016587) PMID:31061923 PMID:26788539
- LMNA (lamin A/C): green, (monoallelic; atrioventricular block MONDO:0000465) PMID:18035086 PMID:27884249 | amber, (monoallelic; Cardiomyopathy, dilated, 1A, MIM#	115200; Arrhythmogenic right ventricular cardiomyopathy) PMID:22199124 PMID:25837155
- MRC2 (mannose receptor C-type 2): red, (monoallelic; Wolff-Parkinson-White syndrome - MONDO:0008685, MRC2-related)
- MYL4 (myosin light chain 4): amber, (both monoallelic and biallelic; atrial fibrillation, familial, 18 MONDO:0015001) PMID:27742809 PMID:27066836
- NKX2-5 (NK2 homeobox 5): green, (monoallelic; NKX2.5-related congenital, conduction and myopathic heart disease MONDO:0800441) PMID:28259982 PMID:15109497
- NNT (nicotinamide nucleotide transhydrogenase): red, (monoallelic; left ventricular noncompaction MONDO:0018901) PMID:26025024
- NPPA (natriuretic peptide A): amber, (both monoallelic and biallelic; Atrial fibrillation, familial, 6, (MIM#612201)) PMID:18614783 PMID:20064500
- NUP155 (nucleoporin 155): red, (biallelic; familial atrial fibrillation MONDO:0018054) PMID:19070573
- PKP2 (plakophilin 2): green, (monoallelic; Arrhythmogenic right ventricular dysplasia 9, MIM# 609040) PMID:33831308 | red, (monoallelic; Brugada syndrome, MONDO:0015263); (monoallelic; Catecholaminergic polymorphic ventricular tachycardia, MONDO:0017990)
- PLN (phospholamban): amber, (monoallelic; Arrhythmogenic right ventricular cardiomyopathy) PMID:22820313 PMID:33831308
- POPDC1 (popeye domain cAMP effector 1): red, (biallelic; Muscular dystrophy, limb-girdle, autosomal recessive 25 616812) PMID:26642364 PMID:31119192
- POPDC2 (popeye domain cAMP effector 2): green, (biallelic; Cardiac conduction disease with or without cardiomyopathy 2, MIM# 621367) PMID:39006410 PMID:32535041
- PRKAG2 (protein kinase AMP-activated non-catalytic subunit gamma 2): green, (monoallelic; PRKAG2-related cardiomyopathy MONDO:0800484) PMID:26729852 PMID:32646569
- RANGRF (RAN guanine nucleotide release factor): red, (monoallelic; Brugada syndrome, MONDO:0015263)
- RRAD (RRAD, Ras related glycolysis inhibitor and calcium channel regulator): red, (monoallelic; Brugada syndrome, MONDO:0015263, RRAD-related) PMID:34185406 PMID:31114854
- RYR2 (ryanodine receptor 2): green, (monoallelic; Ventricular tachycardia, catecholaminergic polymorphic, 1 604772) | red, (monoallelic; Arrhythmogenic right ventricular dysplasia 2, MIM# 600996) PMID:11159936 PMID:25041964
- SCN10A (sodium voltage-gated channel alpha subunit 10): red, (unknown; Brugada syndrome) PMID:29959160
- SCN1B (sodium voltage-gated channel beta subunit 1): amber, (monoallelic; Heart conduction disease MONDO:0000992) PMID:19808477 PMID:18464934 | red, (unknown; Brugada syndrome 1, MONDO:0011001) PMID:29959160
- SCN2B (sodium voltage-gated channel beta subunit 2): red, (monoallelic; Brugada syndrome, MONDO:0015263)
- SCN3B (sodium voltage-gated channel beta subunit 3): red, (monoallelic; Brugada syndrome 7 MIM#613120)
- SCN4B (sodium voltage-gated channel beta subunit 4): red, (monoallelic; Long QT syndrome 10, MIM#	611819) PMID:31983240
- SCN5A (sodium voltage-gated channel alpha subunit 5): green, (both monoallelic and biallelic (but biallelic mutations cause a more severe disease form); progressive familial heart block MONDO:0019490; SCN5A-related cardiac rhythm disorder MONDO:1010181) PMID:39134129 PMID:11804990; (monoallelic; Long QT syndrome 3 (MIM#603830); Multifocal ectopic Purkinje-related premature contractions (MEPPC) syndrome) PMID:29798782 PMID:22766342; (monoallelic; SCN5A-related cardiac rhythm disorder MONDO:1010181; Brugada syndrome) PMID:29806494 PMID:18929244 | red, (monoallelic; Short QT syndrome)
- SHOX2 (SHOX homeobox 2): red, (monoallelic; Sinus Node Dysfunction; Atrial Fibrillation) PMID:30443179
- SLC22A5 (solute carrier family 22 member 5): red, (biallelic; Short QT syndrome)
- SLC4A3 (solute carrier family 4 member 3): green, (monoallelic; Short QT syndrome 7, MIM#620231) PMID:29167417 PMID:34557911
- SLMAP (sarcolemma associated protein): red, (monoallelic; Brugada syndrome, MONDO:0015263)
- SNTA1 (syntrophin alpha 1): red, (monoallelic; Long QT syndrome 12, MIM#	612955) PMID:31983240
- TAX1BP3 (Tax1 binding protein 3): amber, (biallelic; Familial cardiomyopathy, MONDO:0005217, TAX1BP3-related; arrhythmogenic cardiomyopathy) PMID:25645515
- TBX5 (T-box transcription factor 5): green, (monoallelic; Holt-Oram syndrome MONDO:0007732) PMID:20301290
- TECRL (trans-2,3-enoyl-CoA reductase like): green, (biallelic; Ventricular tachycardia, catecholaminergic polymorphic, 3, MIM#	614021) PMID:17666061 PMID:27861123
- TGFB3 (transforming growth factor beta 3): red, (monoallelic; Arrhythmogenic right ventricular dysplasia 1, MIM# 107970) PMID:15639475
- TMEM168 (transmembrane protein 168): red, (monoallelic; Brugada syndrome MONDO:0015263)
- TMEM43 (transmembrane protein 43): green, (monoallelic; Arrhythmogenic right ventricular dysplasia 5, MIM# 604400) PMID:18313022 PMID:21214875
- TNNI3K (TNNI3 interacting kinase): green, (monoallelic; atrial conduction disease MONDO:0014500) PMID:25791106 PMID:24925317
- TRDN (triadin): green, (biallelic; Long QT syndrome; Ventricular tachycardia, catecholaminergic polymorphic, 5, with or without muscle weakness, MIM#	615441) PMID:31983240 PMID:25922419; (biallelic; Triadin knockout syndrome; CPVT) PMID:30649896 PMID:25922419
- TRPM4 (transient receptor potential cation channel subfamily M member 4): amber, (monoallelic; progressive familial heart block type IB MONDO:0011474) PMID:41195386 PMID:19726882 | red, (monoallelic; Brugada syndrome, MONDO:0015263)
- TTN (titin): red, (monoallelic; Arrhythmogenic right ventricular cardiomyopathy, MONDO:0016587)
- TTR (transthyretin): green, (monoallelic; Hereditary amyloidosis MONDO:0018634) PMID:35074177 PMID:39196575
